Organism: Pseudomonas aeruginosa PAO1
Source: Gene Ontology annotations
Aspect: biological process
Evidence codes: EXP inferred from experiment

Genes annotated directly (1):
- PA1510 (hypothetical protein): involved in, EXP PMID:27477276

GO term: autophagy
The cellular catabolic process in which cells digest cellular materials, such as organelles and other macromolecular constituents, or non-self materials such as intracellular pathogens. Autophagy serves to provide essential nutrients under conditions of cellular stress; or can remodel intracellular structures during cell differentiation.
Identifier: GO:0006914
Parent terms: is a catabolic process; is a process utilizing autophagic mechanism
